replication-born double-strand break repair via sister chromatid exchange (GO:1990414)
Mus musculus, miEAA, GO Annotations indirect mature

microRNAs (1):
- mmu-miR-297a-5p
